Organism: Caenorhabditis elegans
Source: WormBase anatomy annotations (part 2 of 2)
Further genes annotated only to more specific terms: 6937

Genes expressed here: enriched, WBPaper00060661, continued:
C35E7.2, lron-4, kcnl-3, ZK1320.13, npr-14, zig-4, C28F5.7, hot-4, C54F6.18, ZC443.3, hhat-2, R04B3.3, hst-3.1, F47F2.1, srg-38, unc-43, clc-19, saeg-1, F02E9.5, sra-13, sto-4, kvs-1, ztf-30, ras-1, ZK867.2,
ipgm-1, K09E4.4, K02E10.6, nssp-40, tax-4, C33G3.6, mgl-3, adt-1, wars-1, H14N18.4, cdh-8, gab-1, F13D12.11, slo-1, C18E9.7, F52B10.3, lgc-44, F29G6.1, vhl-1, ttr-20, Y54E10A.17, nssp-91, kin-20, Y45G5AM.6, K02D10.3,
F28B12.1, glct-2, tag-191, pcdr-1, hot-6, cdk-14, bltp-3B, ZK616.1, T09F5.12, srz-24, F08G5.21, ergi-3, cls-3, C29A12.12, cyp-14A4, gsto-2, nhr-10, unc-13, zipt-2.2, efn-2, E01G6.2, C08G5.7, tag-275, lin-39, C09B7.6,
K09E2.2, T05G5.1, T02E1.8, col-110, npax-1, nhr-100, hog-1, F49E12.7, fbxl-1, syx-3, F20D6.8, T10H9.1, F55C10.11, twk-14, C34B4.2, gsp-2, ZK1290.5, akt-1, tpa-1, rpi-1, F09G2.10, C33A12.3, gst-31, tceb-3, rpl-35,
sprr-3, F39H12.3, flcn-1, aip-1, F36H5.8, srx-80, nhr-126, K02B2.36, ampd-1, F10E9.18, K10B3.1, bath-37, F47B8.3, K03C7.11, exc-4, ccdc-149, W02C12.2, ets-4, Y69E1A.15, Y38H6C.13, R08D7.8, cpi-2, egl-17, pph-1, ncs-3,
cri-2, gst-12, M176.11, C16C10.9, pdi-3, nhr-84, glb-3, C07H6.18, clec-78, acs-24, fut-8, linc-167, oaz-1, dyc-1, mpz-1, ser-4, sax-2, Y42A5A.3, mak-2, ZK131.11, Y46H3A.4, sra-31, C52B9.8, nhr-216, hil-3,
C56E10.3, W02D9.8, flp-9, ptp-1, fbxa-79, C50F4.9, nhr-50, npr-9, srpr-2.1, gid-8, nlp-14, str-253, spe-29, pcbd-1, Y76B12C.9, MTCE.30, fubl-3, gpa-9, nssp-56, F10E7.9, Y53F4B.39, C06C3.3, T20D4.7, cyp-34A1, lst-2,
tkr-1, sedl-1, K02E10.4, nmy-1, C41G11.15, C49G9.2, odr-1, lec-4, rpl-10L, nhr-167, Y37D8A.6, 21ur-8671, mab-31, F53E10.5, C47E8.9, nhr-151, C33G3.11, T19D7.5, shn-1, din-1, dpy-10, ZK1321.5, Y43F8C.t2, arcp-1, mgrn-1,
pdf-2, egl-15, F11C1.7, lin-66, C34B2.9, aly-1, C09D8.5, C52A11.3, R106.6, B0379.12, fln-2, K08B5.1, F02D8.9, W05H9.3, D1022.4, F13A2.2, F40H6.6, T05A1.5, K05C4.2, srr-1, egl-4, ddr-1, W04G5.8, Y38H8A.1, sym-1,
trxr-2, acy-1, tpi-1, let-4, K01F9.2, C08B6.10, T19D12.6, nhr-31, gcy-36, cdh-1, ZK669.3, cyp-33C4, F42G9.10, Y92H12BL.4, F26F12.8, W04A4.6, pct-1, let-653, nssp-57, T03F7.5, Y51H4A.939, frpr-11, Y54G2A.18, ubc-8, srlf-33,
F55C7.2, F53B3.6, F26A10.11, nlp-47, C48A7.14, ZC449.5, pdcd-2, vab-3, azin-1, F47G4.4, F11D11.13, plp-1, T25C12.11, clh-2, ser-2, F48F7.5, F01E11.3, frpr-7, sul-2, nssp-3, rpy-1, 21ur-5970, dsl-3, H35B03.1, oac-18,
mlck-1, acbp-7, C34F6.10, vha-10, clec-251, C05C8.7, mai-1, nhx-5, tba-9, Y46G5A.43, T05A12.4, F49D11.2, sqst-1, hid-1, W05F2.7, F38B7.10, osm-3, C02F4.10, Y43F8C.t9, dct-10, rsbp-1, skr-3, dsh-1, K08C7.4, Y71H9A.9,
zer-1, clec-266, daf-10, F16F9.15, dyf-4, ttx-7, F27D9.7, lgc-37, hbl-1, F52G3.1, gcy-37, nlp-1, cal-2, C11H1.7, F25H5.9, gldi-4, flp-12, ykt-6, ins-27, F13A7.11, maph-9, W01G7.2, Y105C5A.15, F20C5.6, ztf-31,
F59B10.3, ptr-3, Y69E1A.9, C36A4.14, oga-1, gpa-13, chw-1, snt-1, dyf-18, dgk-2, F10G8.8, K07E3.4, sea-2, F32D1.3, spp-26, F13H6.14, H04M03.12, W03G11.11, nhr-20, cutl-11, C01F4.6, nyn-3, cutl-19, bed-1, F18H3.4,
C11E4.6, nep-11, cam-1, W04A8.4, egl-19, F10G8.12, nssp-86, mgl-1, sma-1, W10G6.6, aat-2, snx-17, sprr-1, ZK418.10, T23F2.2, nlp-99, C01B10.3, F20G2.1, gda-2, tmyb-1, irld-15, aexr-3, chdp-1, droe-4, ins-10,
fbxa-47, apm-3, itx-1, chd-7, F16F9.4, C14B1.3, C34B2.11, Y53G8AM.7, C13E3.1, srg-32, gbf-1, M02A10.1, nmat-1, pgp-9, pkn-1, srx-43, ven-1, sem-4, nssp-84, K04A8.2, R02F11.2, tbx-2, rpi-2, F38A1.8, slc-17.4,
rnp-9, nduf-5, C50H2.5, F21A3.2, F10E9.14, Y43D4A.1, zig-5, T06D10.3, igcm-4, znf-474, C06B3.7, sbt-1, F49H12.4, T09A5.4, ncx-4, R07E4.7, F15C11.7, K10B2.4, C10E2.5, lst-6, mtm-6, Y58A7A.4, T24E12.10, sup-37, elt-6,
F54B11.5, Y57G11C.36, C49A9.6, C16E9.27, M79.9, Y37A1A.3, T05E7.4, hpo-30, zfh-2, H10E21.4, frm-10, C50F4.17, nlp-43, ztf-13, sod-4, ckr-2, C44H4.8, scrm-2, nhr-27, nxf-1, T05E11.9, mec-4, tax-6, mihp-1, C17D12.18,
smg-1, rpms-1, mrp-2, F53C3.4, T05A8.8, aat-1, dre-1, rskn-1, sydn-1, Y22D7AR.6, F58H10.1, dyf-19, F08G5.3, K09F5.6, F13C5.2, C03A3.3, srg-36, F09G8.5, C25E10.12, nlp-3, ephx-1, gar-3, gst-24, W02C12.4, nssp-63,
EEED8.2, riok-3, gdi-1, C36B1.9, lron-2, rabr-2, sup-12, ZC250.4, dnbp-1, arrd-5, nlp-11, ntl-4, W04B5.2, T28C6.3, sek-1, F55G7.1, let-805, acr-23, famh-161, T25B6.6, B0303.14, F19C6.2, C49G7.12, frpr-21, ags-3,
nhr-143, F40F8.1, F35D2.3, F53C11.4, Y67D8C.16, M163.1, gpr-158, C54G6.3, F52G3.6, spe-15, Y39E4B.6, dmd-6, prmt-7, snf-1, pfn-3, K02E2.6, MTCE.6, srm-1, F12F3.7, F52D10.2, somi-1, ubc-14, Y52B11A.4, F49E2.5, npr-12,
unc-70, F09C12.2, ubql-1, mltn-12, Y23B4A.1, Y102A11A.13, C54E10.3, gmap-1, vps-4, cdkl-1, C39F7.6, Y48E1C.1, F54E7.6, C53D5.1, inpp-1, ZK185.2, ptp-8, F13D11.20, tbc-11, hot-2, rol-3, ZK637.14, F19C6.3, calf-1, nhr-19,
B0563.6, H01M10.1, T23F2.4, vha-17, Y17G7B.22, D2023.3, B0393.5, meic-1, C33D9.6, F25B3.5, madf-9, anr-36, dbd-12, T22B2.10, cuti-1, linc-7, rpl-11.2, C02F12.8, daf-4, lim-8, R07H5.9, ttll-11, C17H11.2, F42C5.4, nhr-6,
abcx-1, rap-3, C11E4.8, prx-3, sup-1, clip-1, B0228.7, lgc-31, hot-3, C05D12.7, F58H7.1, cdh-9, C29A12.13, D1081.4, C24B5.4, syx-2, C50H2.15, bbln-1, hsp-16.2, msra-1, ebax-1, bus-10, C46H11.10, K02B7.3, C38C5.2,
mff-1, unc-73, gst-39, clc-10, F21F3.7, tbc-1, srh-44, sgn-1, skr-20, xbp-1, T03D8.6, nfki-1, Y54G2A.26, M02E1.1, K11E4.6, F54E4.4, nlp-101, M57.2, tsct-1, glna-3, tbc-7, nssp-45, ser-3, B0546.4, flp-11,
nipi-4, nhr-57, flp-3, dhhc-11, warf-1, glb-28, T23B3.6, F33E2.6, Y43F8B.2, H06I04.6, linc-73, txt-13, glb-29, Y58A7A.3, C13B7.6, mev-1, unc-112, nhr-116, ubc-22, F55C12.18, kvs-5, glc-4, M04D8.7, mdt-21, ZK265.7,
F57B9.1, gcy-12, Y75B8A.19, ist-1, spsb-1, Y41E3.18, C29E4.15, C05A9.2, sli-1, B0416.2, dad-1, trp-4, C46A5.4, srh-146, mec-14, K10B4.3, C16B8.4, C16D9.6, E01G4.7, fbxa-158, nhr-211, F35C11.6, abcf-2, paf-1, ndx-1,
srd-42, lact-1, R09E10.5, siah-1, F10E9.16, mks-2, pyp-1, ZC443.1, ppm-2, aptf-1, pdi-2, F26A10.14, C04H4.4, daf-11, stg-2, Y47G6A.21, F25E5.16, C54E10.6, ppk-1, gpc-2, T04C12.11, cyn-6, lntl-1, F09E5.12, unc-64,
trpp-12, sipa-1, nekl-4, cutl-16, png-1, lgc-53, lin-10, F53B2.8, twk-32, ain-1, serp-1.1, kin-19, R11G1.7, txt-19, sra-21, oac-34, pitp-1, nhr-40, fdgt-1, ZK470.1, glb-30, C44C1.1, klu-2, yap-1, srg-25,
nhr-129, R06C1.12, R08A2.7, nhr-117, F57H12.6, Y75B8A.34, sos-1, C36B7.5, unc-10, K04C2.7, ncr-2, nhr-159, F40H3.14, M04G7.5, Y17G7B.17, pdl-1, col-14, M60.4, uev-2, F08G2.8, F19G12.3, C01B7.8, K01A2.5, rege-1, dkf-2,
Y57G11C.20, best-14, unc-2, dct-6, frm-5.2, C01H6.3, srg-7, pry-1, gpd-3, W06H8.2, gfrl-1, jac-1, sax-1, T28F3.9, rabx-5, npr-28, madd-3, gcy-33, 21ur-3095, scrm-3, F49H12.2, Y71G10AR.4, mct-4, Y9C2UA.1, lgc-39,
npr-24, cab-1, C02B8.6, frpr-15, nssp-41, atgp-1, F07H5.7, str-88, rbg-1, T22B2.11, ZC190.2, T28B11.1, pck-1, F07A11.10, soc-1, sre-40, rpl-23A.1, fbxc-41, mec-18, Y43F8C.17, F38E11.6, hda-11, R08F11.1, eff-1, sto-5,
lmd-2, linc-11, F14D12.9, crp-1, ZC13.1, ucr-2.1, Y43F4A.1, trf-2, rab-1, nssp-58, gpa-14, C09D8.3, ser-5, F42E11.3, C38C3.6, C32D5.8, ZC581.3, C17H11.5, Y62H9A.10, nssp-36, AH10.8, spcs-1, C23G10.5, Y37E11AL.4, F56A11.4,
daam-1, Y57G11C.18, col-115, acr-12, grl-14, cest-9.2, cey-1, C49F8.13, C25D7.12, C54D1.7, nhr-275, Y66D12A.21, che-12, C27D6.14, kel-1, npr-18, npr-25, mab-7, nadk-1, Y43F8C.16, syd-9, C54D10.5, arrd-6, Y60C6A.1, stn-1,
Y44A6C.1, F39H12.1, lfi-1, nkb-1, dyf-1, Y15E3A.4, T14G11.1, tlp-1, T24A11.5, srab-12, rab-39, blmp-1, col-76, C05D9.3, Y7A5A.10, fbxa-37, ZK896.1, cnt-2, hrg-9, W05B5.1, dop-1, mec-6, inx-1, ajm-1, C16E9.18,
wbp-2, frpr-5, Y55B1BR.6, icd-1, nhr-14, F59E11.7, R05G9R.1, T19E7.6, mel-26, scpl-3, C14A11.13, M03A8.3, mif-2, glb-25, anr-8, ctn-1, nhr-49, npr-44, lev-10, nlp-55, K07E3.1, T28C6.7, acs-16, B0286.1, fbxa-90,
eif-1, got-1.2, F22F7.2, F58H1.18, lis-1, F46A8.7, dylt-2, T06E8.6, frpr-13, arc-1, Y26E6A.2, F13D11.4, ugt-19, F53C3.3, srw-95, C04H4.1, pdi-1, vha-12, Y41C4A.29, syg-2, svop-1, mrp-6, rpl-18, rop-1, hum-6,
R11G1.2, K01A11.1, fbxa-36, npr-38, Y43D4A.3, dip-2, rga-5, F58G11.7, mig-10, nlp-79, ZK813.4, gad-2, W01C8.5, F13A2.10, nlp-58, tmc-1, eri-12, K02D3.1, C11H1.9, snt-2, msrp-7, bris-1, rab-5, unc-57, B0416.7,
tts-2, ift-74, spp-20, E02H4.2, K11H12.5, T06E8.3, T13H5.1, nhr-243, kpc-1, drd-1, dmd-7, ngp-1, C48D1.1, F53G12.4, C36E8.4, dmd-10, jph-1, K09E9.4, efn-4, C56G2.15, F15D4.6, W01A11.7, ZC247.1, C01B7.14, C26D10.6,
ZC317.2, str-144, efhc-1, pqn-18, egl-21, F14D12.8, nekl-1, T24E12.13, T28B11.20, actl-1, B0507.1, esyt-2, F15G9.2, calu-1, hch-1, T12A7.11, rig-6, C07H6.14, cyp-13A1, Y43F8C.11, frm-8, cpin-1, crn-2, C16E9.12, pax-2,
pifk-1B, degt-1, npr-13, calu-2, C23F12.3, rab-3, R119.5, cutl-26, fbxa-24, C26F1.1, flp-33, fbxa-67, cutl-27, anr-35, C07D8.2, F44G4.7, B0432.1, ife-2, F21C10.17, T25C12.5, C06G1.1, ZK721.4, sro-1, C27A2.8, gmap-2,
parg-2, 21ur-4006, nog-1, sol-1, abhd-5.2, T28C12.8, ptd-2, sptl-3, C50H2.4, C02C6.4, C30F2.2, asb-2, F08G2.5, gcy-21, lec-3, K03H6.4, comt-3, nmr-2, fbxa-149, F37H8.2, sru-29, F01G10.9, ZK40.8, vps-25, F48G7.4,
R08D7.7, nhr-277, Y7A5A.3, srp-6, F28C1.13, glb-16, sre-14, linc-152, lgc-57, F36H5.10, nssp-10, mig-39, gpx-1, nssp-2, dnj-12, daf-38, F58B6.1, osg-1, R09A8.5, Y51H4A.24, ztf-16, R02E12.4, ptps-1, T01D3.3, T13C5.6,
Y119C1B.3, Y58A7A.5, dmsr-3, F08G5.20, ttr-2, F13H10.6, fkb-4, C05B10.16, mbk-2, Y105E8A.1, cls-2, cka-2, mks-5, shw-1, yars-1, let-19, mod-1, M60.6, lin-29, lgx-1, hpd-1, nhr-30, srsy-2, B0513.6, fos-1,
Y47H10A.2, pkg-2, F37D6.8, F56F11.1, E01H11.5, egl-18, Y106G6E.4, srb-15, C05G5.5, acr-20, rgs-4, folr-1, B0344.1, npr-26, hsp-16.41, mks-6, timp-1, nlp-67, ztf-27, frpr-2, fbxa-98, Y51H7C.3, lpr-3, K02C4.5, C06G1.12,
F49E11.2, asg-2, mlt-2, F33E2.5, exc-7, R13H4.7, T10H4.13, ten-1, ncl-1, srg-39, rab-6.2, nhr-214, M03F8.6, ZC21.10, W03G11.4, odc-1, T09F5.20, srh-112, F26F12.3, mes-3, dnj-24, F18E9.1, F55D1.3, C14F11.25, fbxa-63,
npr-32, Y15E3A.5, twnk-1, ZK938.3, alx-1, B0350.73, K01B6.3, K02B2.6, tmem-218, F19C6.12, Y39A1A.24, ldh-1, vps-28, Y47G6A.32, B0507.3, C50F4.6, R10E12.12, F31D4.5, kvs-2, rpm-1, C03A3.1, K02E10.7, eef-1A.2, sod-1, kqt-3,
VM106R.1, F21C10.3, prdh-1, F18A11.3, W10C4.1, cut-5, hecw-1, C17E4.10, cdh-10, F22F4.4, F18H3.7, K09E9.12, dhrr-1, pcm-1, R05C11.2, cdd-1, ZK353.4, ZK673.11, T28C6.8, osm-10, F25H2.15, lrp-2, ced-10, exp-2, lin-46,
cest-32, C01G6.4, fax-1, R08B4.7, W09D12.5, D2045.7, F49E8.6, nlp-17, dcp-66, C18D1.2, srd-52, unc-34, mps-2, F26G1.2, C03B1.5, arr-1, F55G7.3, pgal-1, C09D8.13, haf-7, C29A12.18, BE10.1, F16C3.3, ptr-4, frpr-17,
C36B7.6, dao-3, aak-2, klp-11, lec-1, nssp-51, pah-1, nssp-66, vha-11, linc-8, pgp-10, ctg-2, T06G6.3, unc-24, rab-14, F09C11.2, inx-10, mstr-1, T19B10.5, F59B10.5, Y48G1BM.7, vamp-8, rev-1, F21D12.3, EEED8.12,
rle-1, nhr-120, tkr-2, str-3, tba-1, lron-14, srz-19, Y44A6D.1, ift-43, tbca-1, lim-9, F29A7.4, serp-1.2, ltd-1, fbxa-171, linc-56, C01C4.3, mlt-4, Y17D7B.2, Y46G5A.6, F59B1.10, nssp-23, eps-8, F57B9.3, nssp-29,
glam-1, ttr-31, gst-25, agef-1, rme-1, T14B4.5, chhy-1, bpl-1, rom-1, cho-1, glt-4, Y40B1B.7, C48D5.9, cng-2, F13H6.7, F46F2.5, nsf-1, olrn-1, F44E5.5, C14A11.9, sra-17, ZK353.10, str-231, Y38F1A.4, C24A8.6,
cdh-7, srg-31, Y41D4A.3, gei-3, dpy-27, pdfr-1, R102.1, unc-8, col-88, F20G2.6, F14D7.8, Y55F3AM.5, lam-3, pxl-1, F10G8.11, F28D1.6, skr-19, Y67A10A.7, B0395.3, T06F4.6, F56B3.2, F43C9.2, lgc-30, ptb-1, F08G12.5,
mir-2211, rgs-6, K08H2.5, talp-3, acc-2, idpb-5, C10E2.1, K04F10.2, flp-16, T28F12.1, H31G24.2, R12H7.7, nhr-178, F38B6.6, mtd-1, cutl-29, atf-2, pll-1, ceh-18, K02E10.5, ugt-2, srp-8, npr-8, C31H1.1, unc-68,
T09D3.8, ins-17, C45B2.6, K07E8.6, ugt-18, twk-11, unc-86, arx-3, pmk-1, B0348.8, Y48E1B.3, gcy-11, F19B10.1, sorf-2, rsl-24D1, 21ur-8213, T14B4.t1, ubc-15, frpr-10, C16D2.1, C53D6.10, Y9C9A.16, F46H5.5, T27E4.1, F19C7.8,
H31G24.1, T23F2.3, B0350.75, R12B2.6, F35H12.1, K12H6.12, col-48, lgl-1, C25F9.12, unc-47, vha-3, grk-1, Y105C5A.28, F25E5.1, gst-35, msa-1, dgk-4, rgef-1, cmd-1, ubc-17, bre-1, npr-7, D1046.15, K07F5.15, B0507.2,
lrch-1, madd-4, rga-9, ZC47.8, B0361.4, kin-2, K08E5.7, ceh-14, tsp-20, sdz-35, Y73B6BL.27, syd-2, F49E12.8, Y57G11C.31, 21ur-5321, B0393.9, linc-146, unc-60, gldi-7, magu-3, C05D9.7, F59F3.6, CYTB, K02A2.5, F25F8.1,
daf-37, madd-2, glrx-10, mlc-5, nmur-1, K05F1.6, osm-7, tsp-7, C16E9.1, M01B12.4, aex-3, C04E7.3, F22H10.6, 21ur-14975, npr-19, C03F11.4, C18B10.6, mob-2, cank-26, C30H6.12, C16E9.19, Y57G11C.22, vps-34, gpd-2, F45E10.2,
Y50C1A.2, ptp-3, epg-9, R07H5.11, crh-1, Y43D4A.5, T22B2.3, ttx-3, T24B8.3, try-16, fbxa-97, T01H3.7, Y105E8A.36, C39D10.11, cpg-20, C39B10.3, dct-1, sars-1, hum-5, K07C11.10, srj-16, ZK418.6, cfap-20, kin-32, sprr-2,
erp-44.2, W05H12.1, M7.12, cnc-10, egal-1, tmem-231, C52B9.10, F52E1.5, enu-3.6, twk-43, arrd-17, rilp-1, snt-4, Y42A5A.1, C52E4.12, F33E2.10, rdl-1, B0261.8, fbxb-74, tyra-3, ZK1067.4, npr-37, fbxa-2, F28F9.3, F15G9.6,
elks-1, tbc-8, C08H9.15, lgg-2, tub-2, clc-20, frpr-1, F58D5.11, ND3, ZK470.14, ensa-1, W06F12.7, prhg-1, lin-44, cwn-2, C37C3.11, ctbp-1, Y37E11AL.1, nipi-3, Y71G12B.35, F01D5.8, lact-4, T07A9.12, T04C12.9, R10E12.3,
nac-1, Y45F10A.7, cyp-33C8, rabi-1, F48F5.2, klp-13, gpi-1, alg-1, Y32F6B.6, slt-1, nssp-18, pfk-1.1, rgl-1, attf-4, T19C3.4, R08E3.3, Y57G11B.6, ccct-1, nlp-8, R02F2.1, F20G2.3, snx-27, mec-10, F53C3.5, C01H6.4,
C04H4.5, unc-119, cwn-1, set-18, sor-1, daf-7, T04B2.3, F29B9.5, T08D2.8, lgc-41, nssp-7, ctc-2, dgk-3, C44H4.6, ncap-1, R12B2.8, M01G12.9, cpna-4, Y71G12B.23, ufm-1, F08G2.4, F33C8.2, mab-10, C03H5.9, nlp-21,
cyp-36A1, gcy-25, F20A1.4, C23H4.12, egl-38, fip-5, sto-6, btbd-10, T08D2.2, F22F7.7, F07A11.4, mtcl-1, kqt-1, R04A9.3, cal-1, sma-6, des-2, mlt-3, nhr-1, K04G2.9, linc-124, K01A2.10, R10H10.4, nhr-137, inx-13,
arf-1, cst-2, F42H10.3, lon-8, ckr-1, tth-1, W06H8.6, tag-120, acs-25, hpl-1, R08F11.4, drn-1, flp-13, R10E4.1, gakh-1, ifb-1, C30G12.4, klf-1, 21ur-15601, ZK112.14, aqp-10, F58D5.12, R05D7.3, trk-1, dnj-27,
che-3, F15C11.4, ace-4, K11G9.5, nhr-88, clec-180, aat-5, C39F7.1, zip-3, F15D4.5, B0399.t8, rund-1, Y41E3.5, amph-1, C46H3.1, hmg-11, noah-1, ppm-1.H, F23F1.4, Y56A3A.30, F59G1.11, C15B12.9, gck-4, C41A3.2, twk-49,
zak-1, ncx-3, rgs-1, inso-1, M176.5, Y47D3A.35, nep-16, M03B6.1, ZK652.8, C04F6.7, glb-17, Y39A3A.3, nssp-20, glb-9, lin-2, twk-2, dhhc-14, ptrn-1, hif-1, nsy-1, rom-2, ZC13.10, nssp-28, pugs-2, mfsd-6,
R07D5.7, ddn-1, K03A1.4, nlp-5, C53C11.5, acr-21, hlh-11, tmbi-4, dmsr-7, K11E8.7, nssp-43, npr-45, F55H2.5, F21A9.2, F57G12.1, vha-16, gei-15, mlt-11, Y43F8B.3, K10G4.3, arl-7, twk-7, cutl-20, ND6, ifta-1,
Y56A3A.33, cpd-2, nhr-188, T28C12.5, F53A2.1, C15C7.4, F54G2.2, F20C5.5, Y45G5AM.3, prmn-1, T28B11.18, nhr-45, nssp-30, H03E18.2, acbp-3, F53A9.7, F11D5.1, ttr-30, F33E2.8, rho-1, nosr-1, igeg-2, nanp-1, F33E2.4, flp-8,
ZK899.7, C26C6.13, Y7A5A.7, F18A1.10, T19C3.3, dhs-9, srw-101, F47B8.2, sucl-1, arrd-15, ipla-7, T22B2.8, R102.2, F13B12.4, R02F11.3, B0284.5, F11E6.4, B0205.14, cyp-13A10, Y39B6A.5, cnnm-3, Y50D4A.5, cec-1, gbb-2, vab-9,
C04H4.3, C01G5.25, F53A2.9, C39B10.1, B0034.10, cutl-23, F46B6.2, Y71G12B.44, unc-25, R12H7.6, prkl-1, ZK402.5, clp-4, F58D5.13, dmsr-8, fbn-1, nssp-60, M02D8.7, F39B3.3, pes-7, unc-5, dhs-5, ttyh-1, arrd-16, nhr-182,
tmd-2, tspo-1, nlp-66, ZK121.2, T22F7.4, AH9.4, F22B5.4, mvk-1, ccm-2, ZK1251.3, nssp-22, gsp-1, C30F12.3, acs-21, F58F9.10, pmk-2, nssp-8, srg-56, ceh-89, R02F11.1, Y50D4B.6, Y54G2A.38, camt-1, C23H4.11, cytb-5.2,
C56G2.20, T24H10.12, Y53G8AM.8, hlb-1, mir-8192, ncs-6, D1022.13, T12D8.11, mec-9, Y59H11AR.6, 21ur-6911, F15H10.7, clec-143, F47B10.8, ksr-1, B0399.t10, mps-1, srt-63, R07G3.8, lron-8, best-3, srx-77, R10E12.2, del-1, cepr-104.3,
kcc-3, unc-130, ubh-1, rimb-1, H10D18.6, pqn-35, srh-99, T04C9.1, C08E8.4, F59G1.13, zchc-1A, nhr-157, Y71A12B.18, F58D5.5, casy-1, kvs-4, eat-16, R02E12.5, dsl-6, F57C9.6, Y67D8C.12, R03H10.2, ric-19, sta-2, C07E3.10,
ceh-43, acr-5, cal-6, sma-10, cytb-5.1, ptr-15, H16D19.6, fbxc-58, cbp-3, lin-33, C29A12.6, F20D6.11, hlh-30, C07A9.12, R03H10.6, nlp-64, cat-6, fkh-8, glb-12, R13A5.15, C35D6.4, ahr-1, cal-4, srw-103, F57G12.7,
fbxc-52, Y53F4B.12, Y48G8AR.2, F46E10.2, flp-26, ife-4, fbxa-33, F46G11.4, mec-3, frk-1, seb-3, C50D2.2, sra-32, cyp-35C1, dnj-21, ND1, C16E9.15, K02A4.15, clec-139, unc-9, ric-3, Y54E2A.5, K09H11.6, srt-48, dop-6,
F46B3.2, srxa-3, dhs-29, memo-1, lpr-6, C25G4.2, Y38H6C.8, C46F11.6, dmsr-1, sri-74, wrt-9, rhgf-2, rrc-1, Y37A1B.7, tbcb-1, F21C10.7, pat-2, nhr-63, F08G5.16, F54C8.6, F56D5.3, T11B7.2, F01E11.13, R11G1.1, F26D11.1,
vab-10, unc-14, atg-13, casc-3, F21F3.6, C14F11.7, W05H7.1, npr-29, zip-1, nhr-119, nhr-95, C46C2.2, glb-11, vps-36, pqn-15, shc-1, vhp-1, F13H6.9, pfn-2, cyp-29A1, irld-2, F12F3.5, tax-2, F07H5.13, C16A3.6,
mif-1, try-6, T25C12.12, T25F10.3, Y74C10AL.2, nhr-184, endu-1, npax-3, F11E6.8, F32D1.8, nssp-82, F34H10.3, F26E4.2, flp-2, F59B10.2, D1022.15, K02H8.4, gst-5, iff-2, F47B10.3, ptr-5, zip-2, pcyt-1, ZK1307.7, hmg-1.2,
C09F5.3, nssp-16, glb-18, rps-16, F17C11.4, srab-24, hex-1, rfip-1, tctn-1, lido-8, npr-6, ain-2, nhr-154, nsy-4, guk-1, unc-11, B0507.6, Y56A3A.7, Y64G10A.13, Y49A10A.2, act-4, rab-30, arl-6, F58B4.2, F20D1.3,
F38E11.9, snn-1, ZK154.4, nssp-70, unc-3, gpcp-1, tiam-1, srd-51, shw-3, T07F12.1, F18E3.13, ddr-2, K02D10.4, srb-17, T20F5.4, ptp-4A2, C42D4.18, prk-2, T10B10.4, ZC239.3, hrg-2, clp-1, F13D12.10, gpa-2, W07A12.8,
D1025.10, fasn-1, R04E5.9, ugt-24, cht-5, K07C11.8, dohh-1, K02B2.37, anr-4, nssp-67, ast-1, F35H12.6, K04B12.2, htt-1, gcy-35, jun-1, kcnl-1, mec-7, rsf-1, mef-2, lgc-38, C05D10.4, fkb-5, BE10.3, asd-1,
F22E5.13, taap-1, tsp-4, C31H5.4, ubc-13, tbc-16, F09F9.5, insc-1, ugt-48, klc-2, T14G8.4, Y39G10AR.11, C34F6.9, set-20, noah-2, dma-1, F14D7.12, Y92H12A.2, acc-3, deb-1, cutl-14, cutl-13, strt-10, F46B6.9, T03F6.9,
F31D5.6, scd-1, aakb-1, F09D5.4, R07E4.1, C09H10.16, Y6B3B.7, F57B7.8, rab-28, linc-147, adm-2, T04C12.23, ZC449.4, mig-38, pat-9, Y105C5A.17, npr-16, ceh-13, str-187, T05C12.8, T02E9.5, nhr-112, Y39A3CL.3, W10D9.3, wdfy-3,
F54D1.6, gpa-7, tsp-5, set-5, nlp-53, dys-1, rme-4, F37A8.5, hot-9, F08B1.8, sfxn-2, kcc-2, C35D10.12, gar-1, col-163, R10E11.9, sosi-1, aex-6, fbxa-115, F57F10.4, lgc-12, Y57G11C.5, srab-18, clec-137, F57B10.8,
cyp-25A5, E03H4.8, ND2, ida-1, C01A2.4, dyb-1, glb-20, C47E8.3, M04C7.3, tps-1, tli-1, tba-5, gpa-15, F42G4.9, mnm-2, 21ur-4144, nmtn-1, F38B7.2, tbc-17, rbr-2, Y41G9A.5, unc-32, F39F10.4, nssp-50, C30A5.16,
B0348.2, epg-5, snap-1, ZK899.1, gadr-6, pgp-6, nssp-52, spig-17, C42D8.1, hmr-1, C18B2.4, ensh-1, miz-1, B0546.3, swan-1, nhr-228, nhr-177, Y94H6A.10, linc-136, F13H6.11, ldb-1, nhr-43, K03C7.4, H11E01.3, B0399.t7,
gcy-34, aex-4, F40F11.3, C01B10.11, vps-32.2, C35A11.4, pxn-1, Y43D4A.8, nhr-141, F09D5.3, F29B9.12, ZC132.9, Y43D4A.2, R02D5.1, C48A7.13, lron-10, nkb-3, mua-3, tsp-17, cca-1, ctg-1, rbf-1, Y38F2AR.12, rml-3, cfi-1,
R04E5.8, tbc-19, tmem-184, T05F1.9, gtf-2A2, C54D2.6, C05D2.11, K04F10.1, ZC487.1, F21H7.2, set-6, sre-15, sym-2, Y119C1B.10, K09F6.10, F21G4.5, Y60A3A.11, T28B11.7, F49H12.3, 21ur-6942, sre-4, glr-5, linc-22, K07C11.7, bus-8B,
Y82E9BL.12, mlk-1, C16E9.21, T01B6.1, cah-2, F58H1.10, H10D18.5, set-19, nhr-146, K10C9.1, col-186, C31B8.2, tbc-18, T01B4.3, F58H1.5, F54F7.10, ftt-2, cat-1, viln-1, C35E7.6, Y32F6B.7, F49C12.12, T23F11.12, pde-5, flp-28,
bus-18, K01A12.2, T05A7.7, Y41C4A.11, lgc-33, tif-1A, zip-5, csp-1, stau-1, K02B9.3, F48F7.6, Y17G9B.8, bbs-4, eat-6, F22B7.1, ilcr-1, test-1, ceh-57, F29F11.15, irk-1, C49C3.15, acn-1, R153.5, T22F7.1, F42C5.9,
maea-1, Y106G6G.4, gcy-31, T22B7.12, pgp-8, ptrg-1, mod-5, epac-1, nssp-65, nhr-124, cyn-3, enpp-1, H16D19.4, C26B9.6, F13E6.2, unc-51, hacl-1, ZK40.6, H42K12.3, spp-13, svh-5, rskn-2, ZC266.1, Y32F6B.8, nhr-190,
ubc-21, srg-40, gst-21, R06C1.6, Y58A7A.1, F09C12.8, F40A3.1, W01A8.6, T13G4.7, gly-6, srd-1, unc-75, Y44A6D.7, unc-38, linc-15, vps-45, che-10, 21ur-3689, F54G2.4, ins-6, T05C7.4, F47D12.3, flp-14, aqp-7, syg-1,
unc-97, W09D6.5, F28C10.3, pde-3, hum-4, nhr-138, E02A10.3, E03A3.1, Y106G6G.9, sri-18, nlp-59, pfd-2, cyp-25A4, Y7A5A.5, del-2, ZK1290.14, C02B10.72, nssp-13, F11G11.5, tes-1, dyf-6, Y17D7C.3, ipmk-1, nssp-53, Y54G2A.21,
clc-11, sra-37, cnc-3, F32D8.15, R07D5.8, ZC404.1, C17H12.31, F11F1.1, C08F1.11, ifta-2, bug-1, T24E12.2, T20B5.2, Y55D5A.1, F46G10.2, Y54E2A.10, nrx-1, dmsr-2, M117.1, nlp-89, C16E9.10, soc-2, snt-7, gei-4, nssp-37,
glc-3, srz-85, 21ur-11765, lron-3, H01G02.12, npr-22, F56H11.2, F52H2.3, H01G02.6, mpk-2, C02F5.10, gpa-4, str-232, Y37E11B.2, H40L08.2, srxa-19, F53H2.4, did-2, ccep-290, hap-1, mig-1, pde-2, C34E7.8, str-264, linc-81,
flp-25, C02D5.4, adss-1, cah-3, F31E8.10, C36C9.5, Y54E10BL.3, slcr-46.2, mul-1, E04F6.6, nhr-18, sago-1, eif-2beta, nhr-201, cdgs-1, dnj-14, Y41E3.7, pei-1, faxc-1, Y62E10A.19, F33G12.6, R10E12.6, arrd-25, acy-4, Y102A11A.17,
cysl-1, F07H5.5, klp-3, C18D1.14, str-78, daf-8, B0303.7, F32B4.5, glb-5, Y48G10A.9, rbc-1, F55F3.4, F14F9.3, nlp-82, R13D11.4, cfap-36, slo-2, noca-2, dyrb-1, nhr-41, F33H12.7, prx-5, hot-7, glr-8, abu-11,
gmeb-1, akap-1, F40F12.9, zag-1, bbs-9, daf-5, Y67D8C.15, grd-7, MTCE.5, F46A9.10, ndx-4, F59A6.2, F30A10.2, 21ur-3526, klu-1, dmsr-6, F54E4.3, C09D8.2, K02H8.6, F19B10.13, C05C12.6, selt-1.1, Y73B3B.5, F55D12.1, cutl-21,
K01A2.4, arf-5, C36B7.1, lido-15, glb-15, nhr-255, T23B3.2, dhs-17, R03G5.6, T24F1.4, T01G1.2, C05D12.1, exc-9, M04C7.4, T19F4.3, M04B2.7, 21ur-13011, mam-2, C33B4.4, C17E4.15, twk-29, C49C3.8, cyp-31A1, M7.8, fbxa-3,
trpa-2, calm-1, scd-2, capa-1, fbxa-23, mig-15, frpr-3, sqt-3, F43G9.13, T19H5.4, ins-24, srg-62, egl-3, pdf-1, F43B10.1, soap-1, ham-2, T23E1.6, aex-2, slcf-2, B0228.6, T12B3.9, K09E9.5, F59G1.12, T05B11.7,
affl-1, aha-1, F23A7.3, ZK757.2, F41D9.2, D1022.5, twk-31, dac-1, E02H4.5, cwp-4, nex-3, T21B10.9, sad-1, F59C12.3, feh-1, flp-20, sulp-1, 21ur-8632, nmad-1, nhr-131, nhr-97, W03F8.2, nhr-56, osta-2, hex-2,
M04F3.4, dpsm-1, gst-22, hxk-1, D2005.6, AH9.1, abhd-14, F59C12.4, flp-5, T05G5.5, suro-1, sel-2, nlp-13, dyf-7, ceeh-1, pkc-1, K10G9.2, C07G2.4, vha-1, F57B7.12, frpr-18, nhr-158, C07A4.2, C09D8.14, T12C9.8,
nac-3, dkf-1, srab-17, epc-1

Structure: sensory neuron
neuron that senses external stimuli and transduce them to signals internal to the organism.
Identifier: WBbt:0005759
Parent terms: is a neuron
Child terms with annotated genes: HO neuron (357); CEM (351); URY (260); PC neuron (7); spicule neuron (23); chemosensory neuron (4521); thermosensory neuron (3801); odorsensory neuron (1971); ray neuron (406); carbon dioxide sensory neuron (5181); mechanosensory neuron (6185); oxygen sensory neuron (1522); osmosensory neuron (923); nociceptor neuron (923); PHC (416)
